Organism: Homo sapiens
Source: ChEA3 tissue library, pancreas
Content: genes co-expressed with the factor in samples of this tissue

Co-expressed genes (300):
TMEM119 C1QTNF5 COL6A2 SPON2 ENG PCOLCE THY1 FBLN2 SCARF1 RCN3 MXRA8 TMEM204 ADGRA2 AEBP1 PODN OLFML2B TBX2 GGT5 COL6A1 FLT4 ISLR TIE1 HTRA3 LRP1 COL16A1
ZBTB47 SCARF2 LRRC32 EXOC3L2 LOXL1 EMILIN1 SFRP4 KANK3 ACVRL1 DLL4 CTSK CLEC11A TNS2 CLEC14A PIP5K1C COMP FHIP2B CAMTA2 NOTCH4 PRELP C1R EXOC3L1 RAMP3 SFRP2 PHLDA3
NBL1 SLC39A13 ABHD17A ZDHHC1 AC255361.1 VWF COL5A1 DMWD ROBO4 ITGA11 SBNO2 GRAMD1A TNFSF12 PHLDB1 CHRD NUMBL NOS3 LZTS2 DMPK SLC49A3 ELN TGFB1I1 PPP1R12C DTX1 MIB2
ZSWIM4 CYGB AGAP3 GSDMD CD248 MMP2 FBXW5 COL1A1 NFATC4 SNED1 BCL3 RP11-514P8.6 ARHGEF17 ADAMTS10 ARID5A PML IL17RC WDR81 ARRDC2 PFKL CERCAM ECM1 CTDSP1 FES FZR1
TSHZ2 SPSB3 ACTA2 NRXN2 RHOT2 ATP10A TUBGCP6 APOBR MAN2C1 EFEMP2 ACE ACAP3 CFAP410 PACS2 CHST1 TPSB2 NCKAP5L UBA7 TMEM259 COL1A2 USP20 TCIRG1 MTMR9LP TNFSF12-TNFSF13 EML3
NFIC SULF1 OSBPL5 IFFO1 TNFRSF14 ADAMTS2 ZCCHC24 ZYX SH2B1 DGKQ ADAMTSL2 MICALL2 MMP19 C11orf96 CDH5 SUN2 BGN RAB3IL1 ABTB1 HEXD MAU2 LCAT PLXDC1 TRADD LZTR1
RASSF7 UBALD1 ARHGEF40 MVP PIGQ THBS2 CCDC9 TECPR1 FKBP8 TFEB CAPN10 NFKB2 SPHK1 YPEL3 SHFL PARP10 GNAI2 SH3GLB2 PLEKHH3 PLEKHM1P1 SGSM3 COQ8B MXD4 CROCC CORO7
MNT FHOD1 HAND2 MYO15B CTBP1 ARFGAP1 TSC2 TPSAB1 OGFR ARHGEF1 PDLIM7 COL10A1 CXXC1 MAMDC4 SYNPO MAPK8IP3 ASPN CIC TEPSIN PPP2R5B ZSWIM8 ZNF276 RUSC2 MYL5 GRK2
TESK1 SSC5D IGFBP7 BCAR1 ZBTB7A FASTK MLXIP TBC1D17 SHROOM1 DOCK6 PER1 STX4 MZF1 ZBTB7B ZNF213 RABEP2 RFX1 MYO9B FNDC1 VPS9D1 CD74 DENND6B WDR13 LIME1 ZMIZ2
ENTPD1 OAF SCNN1D CD4 SEMA4C RNPEPL1 ZNF358 NTM SPPL2B MED15 PNPLA2 HDAC7 TYK2 PCSK7 ZBTB17 NEIL1 D2HGDH ADCY4 HDAC10 PLK3 RAB40C MOB2 TNXB AHDC1 MIGA2
AKAP17A TMEM198B FBXL8 NPEPL1 RALGDS DGKZ GLIS2 NAA60 INPP5E MRI1 CSNK1G2 CYB5R3 ITGAX MAP3K6 GLI2 CNOT12 MMP23B SOCS3 ZNF205 PHYKPL CCDC88B GLI1 RTEL1-TNFRSF6B SOD3 NPDC1
TRIM47 ZNF513 SIN3B BTBD2 SEMA3G PNPLA7 COL3A1 IL4R TAFA5 RARA REXO1 TCF4 NOD1 FIBIN AL513122.1 RGS1 IGFBP4 ATN1 CPT1B NRBP2 FAM193B KIAA1755 LIMS2 MAP2K7 ARAP3

Transcription factor: HIC1 (HIC ZBTB transcriptional repressor 1)
